microRNA set: histone H3K14 acetyltransferase activity (GO:0036408)
Species: Homo sapiens
Database: miEAA, GO Annotations indirect mature

microRNAs (292):
hsa-let-7a-2-3p, hsa-let-7a-3p, hsa-let-7b-3p, hsa-let-7b-5p, hsa-let-7f-1-3p, hsa-let-7f-2-3p, hsa-let-7g-3p, hsa-let-7g-5p, hsa-miR-1-3p, hsa-miR-106a-3p, hsa-miR-106b-5p, hsa-miR-10a-5p, hsa-miR-1185-1-3p, hsa-miR-1185-2-3p, hsa-miR-1202, hsa-miR-1204, hsa-miR-1207-5p, hsa-miR-122-5p, hsa-miR-1234-3p, hsa-miR-1236-3p, hsa-miR-124-3p, hsa-miR-1245b-3p, hsa-miR-1248, hsa-miR-1255a, hsa-miR-1255b-5p,
hsa-miR-127-5p, hsa-miR-1273h-5p, hsa-miR-1275, hsa-miR-1277-5p, hsa-miR-128-3p, hsa-miR-1285-5p, hsa-miR-1286, hsa-miR-129-5p, hsa-miR-1294, hsa-miR-1296-3p, hsa-miR-1302, hsa-miR-134-5p, hsa-miR-1343-5p, hsa-miR-138-5p, hsa-miR-142-3p, hsa-miR-143-3p, hsa-miR-143-5p, hsa-miR-145-5p, hsa-miR-155-5p, hsa-miR-181d-3p, hsa-miR-183-5p, hsa-miR-185-5p, hsa-miR-186-5p, hsa-miR-188-5p, hsa-miR-18a-3p,
hsa-miR-1908-5p, hsa-miR-190a-3p, hsa-miR-1910-3p, hsa-miR-192-5p, hsa-miR-193b-3p, hsa-miR-193b-5p, hsa-miR-1976, hsa-miR-21-5p, hsa-miR-2114-3p, hsa-miR-214-3p, hsa-miR-215-3p, hsa-miR-216a-3p, hsa-miR-219a-2-3p, hsa-miR-219b-3p, hsa-miR-221-3p, hsa-miR-223-5p, hsa-miR-2277-3p, hsa-miR-2467-3p, hsa-miR-2681-5p, hsa-miR-2682-5p, hsa-miR-26b-5p, hsa-miR-296-3p, hsa-miR-300, hsa-miR-3065-3p, hsa-miR-30a-5p,
hsa-miR-30b-3p, hsa-miR-30b-5p, hsa-miR-30c-5p, hsa-miR-30d-5p, hsa-miR-30e-5p, hsa-miR-3118, hsa-miR-3122, hsa-miR-3134, hsa-miR-3135b, hsa-miR-3136-5p, hsa-miR-3150a-3p, hsa-miR-3150b-3p, hsa-miR-3154, hsa-miR-3163, hsa-miR-3170, hsa-miR-3175, hsa-miR-3177-5p, hsa-miR-3179, hsa-miR-3191-3p, hsa-miR-3192-5p, hsa-miR-3194-5p, hsa-miR-3197, hsa-miR-320e, hsa-miR-324-3p, hsa-miR-335-5p,
hsa-miR-340-5p, hsa-miR-342-5p, hsa-miR-34b-5p, hsa-miR-3614-5p, hsa-miR-3616-5p, hsa-miR-3652, hsa-miR-3664-5p, hsa-miR-3681-3p, hsa-miR-3689a-3p, hsa-miR-3689b-3p, hsa-miR-3689c, hsa-miR-3714, hsa-miR-377-5p, hsa-miR-378a-5p, hsa-miR-381-3p, hsa-miR-382-3p, hsa-miR-383-3p, hsa-miR-3913-5p, hsa-miR-3919, hsa-miR-3928-5p, hsa-miR-3934-3p, hsa-miR-3972, hsa-miR-410-3p, hsa-miR-425-5p, hsa-miR-4257,
hsa-miR-4260, hsa-miR-4280, hsa-miR-4289, hsa-miR-4292, hsa-miR-4298, hsa-miR-4306, hsa-miR-4308, hsa-miR-4311, hsa-miR-4316, hsa-miR-4328, hsa-miR-4425, hsa-miR-4427, hsa-miR-4430, hsa-miR-4434, hsa-miR-4435, hsa-miR-4439, hsa-miR-4454, hsa-miR-4463, hsa-miR-4481, hsa-miR-449c-5p, hsa-miR-450a-2-3p, hsa-miR-4513, hsa-miR-4516, hsa-miR-4525, hsa-miR-4534,
hsa-miR-4635, hsa-miR-4639-3p, hsa-miR-4642, hsa-miR-4655-5p, hsa-miR-4659a-5p, hsa-miR-4659b-5p, hsa-miR-4665-3p, hsa-miR-4665-5p, hsa-miR-4666a-3p, hsa-miR-4668-3p, hsa-miR-4676-5p, hsa-miR-4680-3p, hsa-miR-4684-3p, hsa-miR-4716-3p, hsa-miR-4719, hsa-miR-4736, hsa-miR-4745-5p, hsa-miR-4756-3p, hsa-miR-4761-3p, hsa-miR-4763-3p, hsa-miR-4770, hsa-miR-4776-3p, hsa-miR-4784, hsa-miR-4789-5p, hsa-miR-4795-5p,
hsa-miR-4797-5p, hsa-miR-491-5p, hsa-miR-497-5p, hsa-miR-500b-3p, hsa-miR-501-5p, hsa-miR-5010-3p, hsa-miR-5010-5p, hsa-miR-5011-5p, hsa-miR-504-3p, hsa-miR-5088-3p, hsa-miR-5088-5p, hsa-miR-511-3p, hsa-miR-511-5p, hsa-miR-5187-3p, hsa-miR-5187-5p, hsa-miR-526b-5p, hsa-miR-545-3p, hsa-miR-545-5p, hsa-miR-548an, hsa-miR-548as-3p, hsa-miR-548q, hsa-miR-5572, hsa-miR-5582-5p, hsa-miR-5590-5p, hsa-miR-562,
hsa-miR-5683, hsa-miR-5692a, hsa-miR-5693, hsa-miR-5698, hsa-miR-5703, hsa-miR-573, hsa-miR-574-5p, hsa-miR-575, hsa-miR-576-5p, hsa-miR-580-5p, hsa-miR-590-3p, hsa-miR-6086, hsa-miR-6088, hsa-miR-6126, hsa-miR-6132, hsa-miR-6499-3p, hsa-miR-650, hsa-miR-6500-3p, hsa-miR-6505-5p, hsa-miR-6510-5p, hsa-miR-6511a-5p, hsa-miR-663a, hsa-miR-663b, hsa-miR-6731-5p, hsa-miR-6736-3p,
hsa-miR-6744-5p, hsa-miR-6751-5p, hsa-miR-6757-5p, hsa-miR-6763-5p, hsa-miR-6765-5p, hsa-miR-6770-5p, hsa-miR-6771-3p, hsa-miR-6773-3p, hsa-miR-6779-5p, hsa-miR-6780a-5p, hsa-miR-6787-3p, hsa-miR-6787-5p, hsa-miR-6790-3p, hsa-miR-6791-5p, hsa-miR-6794-3p, hsa-miR-6794-5p, hsa-miR-6795-5p, hsa-miR-6801-5p, hsa-miR-6803-5p, hsa-miR-6806-3p, hsa-miR-6808-5p, hsa-miR-6821-3p, hsa-miR-6822-3p, hsa-miR-6823-3p, hsa-miR-6825-5p,
hsa-miR-6828-5p, hsa-miR-6830-3p, hsa-miR-6831-3p, hsa-miR-6836-5p, hsa-miR-6840-3p, hsa-miR-6844, hsa-miR-6854-5p, hsa-miR-6855-3p, hsa-miR-6855-5p, hsa-miR-6857-3p, hsa-miR-6858-3p, hsa-miR-6861-3p, hsa-miR-6864-5p, hsa-miR-6866-3p, hsa-miR-6867-5p, hsa-miR-6879-3p, hsa-miR-6887-5p, hsa-miR-6893-5p, hsa-miR-7106-5p, hsa-miR-7107-5p, hsa-miR-7108-5p, hsa-miR-7109-5p, hsa-miR-7150, hsa-miR-7155-5p, hsa-miR-7515,
hsa-miR-758-3p, hsa-miR-765, hsa-miR-7851-3p, hsa-miR-7856-5p, hsa-miR-8063, hsa-miR-8068, hsa-miR-8082, hsa-miR-8085, hsa-miR-873-3p, hsa-miR-877-3p, hsa-miR-885-3p, hsa-miR-891a-3p, hsa-miR-92a-1-5p, hsa-miR-939-5p, hsa-miR-940, hsa-miR-9500, hsa-miR-98-3p
